Organism: Drosophila melanogaster
Source: Gene Ontology annotations
Aspect: molecular function
Evidence codes: IDA direct assay; IEA electronic annotation; ISS sequence or structural similarity

Genes annotated directly (2):
- Ddx1 (Dead-box-1): enables, ISS
- Tudor-SN: enables, IDA PMID:14508492

Genes annotated directly: enables, IEA (8):
mus201, Fen1, Gen, rnh1, Rrp1, pcm, tos, CG16790

Shown not to apply (1):
- Drep2 (DNA fragmentation factor-related protein 2): enables, IDA PMID:25392983

Further genes annotated to more specific terms (107):
hdm Rrp6 CG12877 CG6833 zuc Tengl2 RpLP0 Tengl3 Ude CG32075 CG2124 Snp CG8679 Ire1 Pop1 cu CG6839 Rtc1 RNaseMRP:RNA RpS3 Cpsf73 RNASEK CG13690 CG2972 CG43345
Rat1 Dcr-2 Tengl1 PNPase CG12375 IntS11 Clp Pop2 CG42391 CG12917 EndoG CG2145 twin Pms2 CG10214 CG11269 Mlh1 EndoU drosha Trax CG14120 Smg6 WRNexo Rpp14b PolG1
CG6171 Rad9 Nthl1 Dna2 Dis3 CG11980 DNaseII egl Swt1 mus81 Regnase-1 PolrMT RNaseP:RNA AGO3 Snm1 CG14062 Tengl4 PAN2 ldbr Sid mei-9 CG3819 Nbr Ogg1 Rexo5
CG9117 Pld3 CG18809 CG7139 CG31759 piwi AGO1 Dis3l2 Tsen34 CG3165 PolA1 RNaseZ Drep4 AlkB AGO2 aub PolD1 CG33346 Rai1 prage CG3358 CG14118 mldr Dcr-1 RNaseX25
Exd2 PolE1 slx1 CG42360 mre11 Rpp14a Tsen2

GO term: nuclease activity
Catalysis of the cleavage of ester linkages within nucleic acids.
Identifier: GO:0004518
Parent terms: is a catalytic activity, acting on a nucleic acid
Child terms with annotated genes: endonuclease activity (80); exonuclease activity (44); DNA nuclease activity (55); RNA nuclease activity (77)
